Organism: Homo sapiens
Source: Harmonizome dataset HMDB Metabolites of Enzymes
Set type: metabolite
Association: protein-metabolite associations by manual literature curation
Measurement: association by literature curation

Genes (42):
- ABHD4 (abhydrolase domain containing 4, N-acyl phospholipase B)
- ATP10A (ATPase phospholipid transporting 10A (putative))
- ATP10B (ATPase phospholipid transporting 10B (putative))
- ATP10D (ATPase phospholipid transporting 10D (putative))
- ATP11A (ATPase phospholipid transporting 11A)
- ATP11B (ATPase phospholipid transporting 11B (putative))
- ATP11C (ATPase phospholipid transporting 11C (ATP11C blood group))
- ATP8A1 (ATPase phospholipid transporting 8A1)
- ATP8A2 (ATPase phospholipid transporting 8A2)
- ATP8B1 (ATPase phospholipid transporting 8B1)
- ATP8B2 (ATPase phospholipid transporting 8B2)
- ATP8B3 (ATPase phospholipid transporting 8B3)
- ATP8B4 (ATPase phospholipid transporting 8B4 (putative))
- ATP9A (ATPase phospholipid transporting 9A)
- CEPT1 (choline/ethanolamine phosphotransferase 1)
- NAPEPLD (N-acyl phosphatidylethanolamine phospholipase D)
- PEBP1 (phosphatidylethanolamine binding protein 1)
- PEBP4 (phosphatidylethanolamine binding protein 4)
- PEMT (phosphatidylethanolamine N-methyltransferase)
- PISD (phosphatidylserine decarboxylase)
- PLA2G10 (phospholipase A2 group X)
- PLA2G12B (phospholipase A2 group XIIB)
- PLA2G1B (phospholipase A2 group IB)
- PLA2G2D (phospholipase A2 group IID)
- PLA2G2E (phospholipase A2 group IIE)
- PLA2G2F (phospholipase A2 group IIF)
- PLA2G3 (phospholipase A2 group III)
- PLA2G4A (phospholipase A2 group IVA)
- PLA2G4B (phospholipase A2 group IVB)
- PLA2G5 (phospholipase A2 group V)
- PLA2G6 (phospholipase A2 group VI)
- PLD1 (phospholipase D1)
- PLD2 (phospholipase D2)
- PLD3 (phospholipase D family member 3)
- PLD4 (phospholipase D family member 4)
- PLSCR1 (phospholipid scramblase 1)
- PLSCR2 (phospholipid scramblase 2)
- PLSCR3 (phospholipid scramblase 3)
- PLSCR4 (phospholipid scramblase 4)
- PLSCR5 (phospholipid scramblase family member 5)
- PLTP (phospholipid transfer protein)
- SELENOI (selenoprotein I)

Gene set: PE(22:2(13Z,16Z)/20:5(5Z,8Z,11Z,14Z,17Z))
Link: http://www.hmdb.ca/metabolites/HMDB09566
